negative regulation of reactive oxygen species biosynthetic process
Sus scrofa, Gene Ontology annotations

Any process that stops, prevents or reduces the frequency, rate or extent of reactive oxygen species biosynthetic process.

Identifier: GO:1903427
Synonyms: down regulation of reactive oxygen species anabolism; down regulation of reactive oxygen species biosynthesis; down regulation of reactive oxygen species biosynthetic process; down regulation of reactive oxygen species formation; down regulation of reactive oxygen species synthesis; down-regulation of reactive oxygen species anabolism
Parent terms: is a negative regulation of biosynthetic process; is a regulation of reactive oxygen species biosynthetic process; is a negative regulation of reactive oxygen species metabolic process
Regulates: negatively regulates reactive oxygen species biosynthetic process
Child terms with annotated genes: negative regulation of hydrogen peroxide biosynthetic process (2)
Aspect: biological process
Evidence codes: IEA electronic annotation; ISS sequence or structural similarity

Genes annotated directly (1):
- RHOA (ras homolog family member A): involved in, ISS; IEA

Genes annotated directly: involved in, IEA (5):
- ABCD1 (ATP binding cassette subfamily D member 1)
- ABCD2 (ATP binding cassette subfamily D member 2)
- HIF1A (hypoxia inducible factor 1 subunit alpha)
- INS (insulin)
- LOC100513450 (P antigen family member 4)

Further genes annotated to more specific terms (2):
PRL, MPV17L
